Organism: Homo sapiens
Source: Enrichr library Rummagene signatures
Set type: gene sets mined from supplementary tables of open-access papers
Resource: https://rummagene.com/

Labelled up (65):
- ACKR3 (atypical chemokine receptor 3)
- ACVR1B (activin A receptor type 1B)
- AK4 (adenylate kinase 4)
- AK4P3 (adenylate kinase 4 pseudogene 3)
- ATP6V1C2 (ATPase H+ transporting V1 subunit C2)
- B3GALNT1 (beta-1,3-N-acetylgalactosaminyltransferase 1 (Globoside blood group))
- BCAT2 (branched chain amino acid transaminase 2)
- C3 (complement C3)
- CCL18 (C-C motif chemokine ligand 18)
- CCL2 (C-C motif chemokine ligand 2)
- CCL20 (C-C motif chemokine ligand 20)
- CCL3 (C-C motif chemokine ligand 3)
- CCL3L1 (C-C motif chemokine ligand 3 like 1)
- CCL3L3 (C-C motif chemokine ligand 3 like 3)
- CCL4 (C-C motif chemokine ligand 4)
- CCL4L1 (C-C motif chemokine ligand 4 like 1)
- CCL4L2 (C-C motif chemokine ligand 4 like 2)
- CCL5 (C-C motif chemokine ligand 5)
- CCR9 (C-C motif chemokine receptor 9)
- CDA (cytidine deaminase)
- CSF1 (colony stimulating factor 1)
- CTNNA3 (catenin alpha 3)
- CTSL (cathepsin L)
- CTSV (cathepsin V)
- EGLN3 (egl-9 family hypoxia inducible factor 3)
- ENO1 (enolase 1)
- FGF1 (fibroblast growth factor 1)
- FGF2 (fibroblast growth factor 2)
- FN1 (fibronectin 1)
- GAPDH (glyceraldehyde-3-phosphate dehydrogenase)
- GPI (glucose-6-phosphate isomerase)
- GSS (glutathione synthetase)
- HK1 (hexokinase 1)
- HK2 (hexokinase 2)
- HSD3B7 (hydroxy-delta-5-steroid dehydrogenase, 3 beta- and steroid delta-isomerase 7)
- HSPB1 (heat shock protein family B (small) member 1)
- IGF1 (insulin like growth factor 1)
- IL12B (interleukin 12B)
- IL13RA1 (interleukin 13 receptor subunit alpha 1)
- IL1R2 (interleukin 1 receptor type 2)
- INHBA (inhibin subunit beta A)
- JUN (Jun proto-oncogene, AP-1 transcription factor subunit)
- LBP (lipopolysaccharide binding protein)
- LDHA (lactate dehydrogenase A)
- LDHC (lactate dehydrogenase C)
- LIPG (lipase G, endothelial type)
- MARCO (macrophage receptor with collagenous structure)
- MGLL (monoglyceride lipase)
- MMP1 (matrix metallopeptidase 1)
- MRC1 (mannose receptor C-type 1)
- NT5E (5'-nucleotidase ecto)
- OLR1 (oxidized low density lipoprotein receptor 1)
- P4HA1 (prolyl 4-hydroxylase subunit alpha 1)
- PAH (phenylalanine hydroxylase)
- PGAM1 (phosphoglycerate mutase 1)
- PGAM4 (phosphoglycerate mutase family member 4)
- PGK1 (phosphoglycerate kinase 1)
- PPBP (pro-platelet basic protein)
- PPP2R2D (protein phosphatase 2 regulatory subunit Bdelta)
- SEC22B (SEC22 homolog B, vesicle trafficking protein)
- SERPINB2 (serpin family B member 2)
- SLC2A1 (solute carrier family 2 member 1)
- TNFRSF18 (TNF receptor superfamily member 18)
- TPI1 (triosephosphate isomerase 1)
- UPP1 (uridine phosphorylase 1)

Set: PMC5123407-12917 2016 881 MOESM6 ESM.xlsx-up-regulatedDEGS Kegg Pathway-Unnamed 2
Study: PMC5123407
